Organism: Drosophila melanogaster
Source: Alliance of Genome Resources curated wild-type expression

Genes expressed here (1):
- dpr10 (defective proboscis extension response 10): (embryonic stage 17, in situ reporter) PMID:30714906; (embryonic stage 16, in situ reporter) PMID:30714906

Further genes annotated to more specific terms (12):
Csp, nSyb, NetB, Ip6k, NT1, l(3)H94, cact, shakB, Ptx1, spz5, CaMKII, dl

Structure: A1-7 ventral longitudinal muscle 3
The third dorsal-most ventral longitudinal muscle of embryonic/larval abdominal segments 1-7.
Identifier: FBbt:00058432
Synonyms: A1-7 ventral internal oblique 2; A1-7 vio2; A1-7 VL3
Parent terms: is a A1-7 ventral longitudinal muscle; is a ventral longitudinal muscle 3
Child terms with annotated genes: muscle cell of A1-7 ventral longitudinal muscle 3 (12); abdominal 1 ventral longitudinal muscle 3 (2); abdominal 2 ventral longitudinal muscle 3 (1); abdominal 7 ventral longitudinal muscle 3 (1)
